RACGAP1 (Homo sapiens): relations recorded in curated interaction databases

RACGAP1 interacts with ACTL8 (IntAct/BioGRID) [PMID 26496610]; AGAP3 (IntAct/BioGRID) [PMID 32203420]; AKT2 (IntAct/BioGRID) [PMID 26496610]; ANAPC4 (BioGRID) [PMID 29549242]; ANKFY1 (BioGRID) [PMID 32203420]; ANKRD11 (IntAct/BioGRID) [PMID 26496610]; ANLN (BioGRID) [PMID 31586073]; APEX1 (BioGRID) [PMID 34079125]; ARF6 (IntAct/BioGRID) [PMID 22580824, 34079125]; ARID5B (IntAct/BioGRID) [PMID 26496610]; AURKB (IntAct/BioGRID/HPRD) [PMID 12689593, 18201571]; BAZ2A (BioGRID) [PMID 26496610]; BCL7B (IntAct/BioGRID) [PMID 26496610]; BIRC3 (BioGRID) [PMID 30948266]; BMI1 (IntAct) [PMID 34316702]; BRCA1 (BioGRID) [PMID 25486482]; BYSL (IntAct/BioGRID) [PMID 32296183]; C2CD5 (IntAct/BioGRID) [PMID 26496610]; C9orf78 (BioGRID) [PMID 35241646]; CALM1 (BioGRID) [PMID 35271311]; CALM2 (BioGRID) [PMID 35271311]; CALM3 (BioGRID) [PMID 35271311]; CAPZA2 (IntAct/BioGRID) [PMID 26496610]; CAPZB (BioGRID) [PMID 35271311]; CCNF (BioGRID) [PMID 36114006].
RACGAP1 interacts with CD2AP (IntAct/BioGRID) [PMID 26496610, 28514442, 33961781]; CDC5L (IntAct/BioGRID) [PMID 20467437]; CDH1 (IntAct/DIP) [PMID 22750944]; CDK1 (IntAct/BioGRID) [PMID 18201571]; CDK3 (IntAct/BioGRID) [PMID 32296183]; CELSR3 (IntAct) [PMID 12421765, 14681467]; CENPA (BioGRID) [PMID 34079125]; CEP170 (IntAct) [PMID 35709258]; CFTR (IntAct) [PMID 36012204]; CHD6 (IntAct/BioGRID) [PMID 26496610]; CHEK1 (IntAct/BioGRID) [PMID 28514442, 33961781]; CHMP4B (BioGRID) [PMID 31586073]; CHMP4C (BioGRID) [PMID 31586073]; CHN2 (HPRD) [PMID 11278894]; CIT (BioGRID) [PMID 31586073]; CLEC4D (BioGRID) [PMID 34709727]; CLEC4E (BioGRID) [PMID 34709727]; COPA (BioGRID) [PMID 35271311]; COPZ1 (BioGRID) [PMID 35271311]; CSTB (BioGRID) [PMID 32203420]; CSTF1 (IntAct/BioGRID) [PMID 28514442]; CTNNA1 (IntAct/DIP) [PMID 22750944]; CUL1 (IntAct/BioGRID) [PMID 21145461]; CUL7 (BioGRID) [PMID 24711643]; DAPK2 (IntAct/BioGRID) [PMID 26496610].
RACGAP1 interacts with DDA1 (BioGRID) [PMID 37689310]; DDRGK1 (BioGRID) [PMID 32807901]; DLG3 (IntAct/BioGRID) [PMID 26496610]; DOT1L (BioGRID) [PMID 35850772]; DPYSL2 (BioGRID) [PMID 35271311]; DYRK1A (BioGRID) [PMID 30979931]; E2F4 (BioGRID) [PMID 35253629]; ECT2 (IntAct/DIP/BioGRID/HPRD) [PMID 18201571, 19468300, 19468302, 22750944, 25068414, 25486482 and 1 more]; EGLN3 (IntAct/BioGRID) [PMID 26972000]; EIF4G1 (BioGRID) [PMID 35271311]; ELMO2 (BioGRID) [PMID 32203420]; ENTPD6 (IntAct/BioGRID) [PMID 26496610]; EOGT (IntAct/BioGRID) [PMID 26496610]; ERC1 (IntAct/BioGRID) [PMID 26496610]; FAM98A (IntAct/BioGRID) [PMID 28514442, 32203420]; FOXA1 (BioGRID) [PMID 27926873]; FZR1 (BioGRID) [PMID 23696789, 33306668]; G3BP1 (BioGRID) [PMID 26777405]; GID8 (BioGRID) [PMID 32203420]; GPC1 (BioGRID) [PMID 27576135]; GRB2 (IntAct/BioGRID) [PMID 12577067]; GRB7 (BioGRID) [PMID 34718347]; H2AC4 (BioGRID) [PMID 27248496]; H2AC8 (BioGRID) [PMID 27248496]; H2BC10 (IntAct/BioGRID) [PMID 25281560, 34079125].
RACGAP1 interacts with H2BC21 (BioGRID) [PMID 35271311]; H2BC3 (BioGRID) [PMID 27248496]; H2BC4 (IntAct/BioGRID) [PMID 25281560, 34079125]; H2BC6 (IntAct/BioGRID) [PMID 25281560, 34079125]; H2BC7 (IntAct/BioGRID) [PMID 25281560, 34079125]; H2BC8 (IntAct/BioGRID) [PMID 25281560, 34079125]; H3-3A (BioGRID) [PMID 36089195]; H3-3B (BioGRID) [PMID 36089195]; H3C1 (IntAct/BioGRID) [PMID 29568061, 34079125, 36089195]; H3C10 (IntAct/BioGRID) [PMID 29568061, 34079125, 36089195]; H3C11 (IntAct/BioGRID) [PMID 29568061, 34079125, 36089195]; H3C12 (IntAct/BioGRID) [PMID 29568061, 34079125, 36089195]; H3C2 (IntAct/BioGRID) [PMID 29568061, 34079125, 36089195]; H3C3 (IntAct/BioGRID) [PMID 29568061, 34079125, 36089195]; H3C4 (IntAct/BioGRID) [PMID 29568061, 34079125, 36089195]; H3C6 (IntAct/BioGRID) [PMID 29568061, 34079125, 36089195]; H3C7 (IntAct/BioGRID) [PMID 29568061, 34079125, 36089195]; H3C8 (IntAct/BioGRID) [PMID 29568061, 34079125, 36089195]; H4C1 (BioGRID) [PMID 27248496, 30804502]; H4C11 (BioGRID) [PMID 27248496, 30804502]; H4C12 (BioGRID) [PMID 27248496, 30804502]; H4C13 (BioGRID) [PMID 27248496, 30804502]; H4C14 (BioGRID) [PMID 27248496, 30804502]; H4C15 (BioGRID) [PMID 27248496, 30804502]; H4C16 (BioGRID) [PMID 27248496, 30804502].
RACGAP1 interacts with H4C2 (BioGRID) [PMID 27248496, 30804502]; H4C3 (BioGRID) [PMID 27248496, 30804502]; H4C4 (BioGRID) [PMID 27248496, 30804502]; H4C5 (BioGRID) [PMID 27248496, 30804502]; H4C6 (BioGRID) [PMID 27248496, 30804502]; H4C8 (BioGRID) [PMID 27248496, 30804502]; H4C9 (BioGRID) [PMID 27248496, 30804502]; HDAC2 (BioGRID) [PMID 30737378]; HDLBP (BioGRID) [PMID 36244648]; HIF1A (BioGRID) [PMID 23458834]; HMGA1 (IntAct/BioGRID) [PMID 26496610]; HNRNPCL2 (BioGRID) [PMID 33961781]; HSD17B4 (IntAct/BioGRID) [PMID 26496610]; IFI16 (BioGRID) [PMID 25693804]; IFITM1 (BioGRID) [PMID 34709727]; IFITM3 (BioGRID) [PMID 34709727]; IKBKG (BioGRID) [PMID 18511905]; IPP (IntAct/BioGRID) [PMID 26496610]; KIF14 (BioGRID) [PMID 31586073]; KIF20A (BioGRID) [PMID 31586073]; KIF23 (IntAct/DIP/BioGRID/HPRD) [PMID 11782313, 11942621, 18201571, 22580824, 22750944, 22939629 and 7 more]; KLF12 (IntAct/BioGRID) [PMID 35140242]; KLF16 (IntAct/BioGRID) [PMID 35140242]; KLHL8 (IntAct/BioGRID) [PMID 28514442, 33961781]; LATS1 (BioGRID) [PMID 35941108].
RACGAP1 interacts with LDHD (IntAct/BioGRID) [PMID 26496610]; LIG3 (BioGRID) [PMID 26344197]; LMNA (IntAct/BioGRID) [PMID 29568061]; LYN (BioGRID) [PMID 34079125]; MAB21L2 (IntAct/BioGRID) [PMID 30833792]; MAP3K10 (HPRD) [PMID 9427749]; MAP3K4 (HPRD) [PMID 9079650]; MED21 (IntAct/BioGRID) [PMID 26496610]; MEGF10 (IntAct) [PMID 12421765, 14681467]; MEN1 (BioGRID) [PMID 35850772]; MICAL3 (IntAct/BioGRID) [PMID 26496610, 27528609]; MKI67 (IntAct/BioGRID) [PMID 26949251]; MOB2 (IntAct/BioGRID) [PMID 32203420]; MORF4L1 (IntAct/BioGRID) [PMID 25416956]; MPG (BioGRID) [PMID 23537643]; MPRIP (BioGRID) [PMID 21988832]; MRPL35 (IntAct/BioGRID) [PMID 26496610]; MYC (BioGRID) [PMID 29467282, 30415952, 36424410]; NET1 (IntAct/BioGRID) [PMID 32203420]; NRAS (HPRD) [PMID 10655059]; NUPR1 (BioGRID) [PMID 32780723]; PARP1 (BioGRID) [PMID 34079125]; PCBP1 (BioGRID) [PMID 27684187]; PCNT (IntAct/BioGRID) [PMID 26496610]; PHLDB2 (IntAct/BioGRID) [PMID 26496610].
RACGAP1 interacts with PIK3R1 (BioGRID) [PMID 26839216]; PIN4 (BioGRID) [PMID 35271311]; PKP4 (IntAct/BioGRID) [PMID 26496610]; PLEKHA4 (BioGRID) [PMID 31091453]; PLG (BioGRID) [PMID 32203420]; PLK1 (IntAct/DIP/BioGRID) [PMID 19468300, 19468302, 25486482]; PPP1CB (IntAct/BioGRID) [PMID 26496610]; PPP2CA (IntAct/HPRD) [PMID 18201571]; PPP2R5E (IntAct/HPRD) [PMID 18201571]; PRC1 (BioGRID/HPRD) [PMID 14744859, 31586073]; PRKN (BioGRID) [PMID 35509820]; PRSS23 (IntAct/BioGRID/HPRD) [PMID 16169070]; PSMA6 (IntAct/BioGRID) [PMID 32203420]; PSMD1 (BioGRID) [PMID 26344197]; PSMD7 (IntAct/BioGRID) [PMID 32203420]; PTPA (BioGRID) [PMID 18201571]; RAB11FIP3 (IntAct) [PMID 18511905]; RAB11FIP4 (IntAct) [PMID 18511905]; RABL6 (IntAct/BioGRID) [PMID 26496610]; RAC1 (BioGRID) [PMID 32203420]; RAC3 (BioGRID) [PMID 31871319]; RAF1 (BioGRID) [PMID 36244648]; RAPGEF2 (IntAct/BioGRID) [PMID 26496610]; RASIP1 (IntAct/BioGRID) [PMID 26496610]; RCC2 (BioGRID) [PMID 25074804].
RACGAP1 interacts with RFC1 (BioGRID) [PMID 26344197]; RHOB (BioGRID) [PMID 34079125]; RHOC (BioGRID) [PMID 31871319]; RND2 (BioGRID/HPRD) [PMID 12590651]; ROCK2 (BioGRID) [PMID 26344197]; RPGRIP1L (IntAct/BioGRID) [PMID 26638075]; RSRC1 (IntAct/BioGRID) [PMID 26496610]; RTRAF (IntAct/BioGRID) [PMID 32203420]; RYBP (IntAct) [PMID 34316702]; SAMHD1 (IntAct/BioGRID) [PMID 26496610]; SFN (IntAct/BioGRID) [PMID 15778465]; SH3KBP1 (BioGRID) [PMID 19531213]; SH3RF1 (HPRD) [PMID 9482736]; SHCBP1 (IntAct/BioGRID) [PMID 26496610, 28514442, 32203420, 33961781, 35271311]; SIPA1L2 (BioGRID) [PMID 33961781]; SLC16A10 (HPRD) [PMID 11278976]; SLC26A8 (IntAct/BioGRID/HPRD) [PMID 9497316, 11278976]; SLX4 (BioGRID) [PMID 37071664]; SMNDC1 (BioGRID) [PMID 26344197]; SNW1 (IntAct/BioGRID) [PMID 20467437]; SP6 (IntAct/BioGRID) [PMID 32203420]; SQSTM1 (BioGRID) [PMID 33545068]; STAU1 (BioGRID) [PMID 30948266, 36232890]; STON2 (IntAct/BioGRID) [PMID 26496610]; STX18 (IntAct/BioGRID) [PMID 26496610].
RACGAP1 interacts with SURF6 (BioGRID) [PMID 32203420]; SYBU (IntAct/BioGRID) [PMID 26496610]; SYNCRIP (IntAct/BioGRID) [PMID 26496610]; TAB1 (BioGRID) [PMID 32203420]; TANK (BioGRID) [PMID 21988832]; TCTN3 (IntAct/BioGRID) [PMID 26496610]; TERF2IP (BioGRID) [PMID 34079125]; TIPARP (BioGRID) [PMID 35439318]; TMEM263 (BioGRID) [PMID 32203420]; TMPRSS2 (BioGRID) [PMID 34709727]; TNFRSF8 (IntAct/BioGRID) [PMID 28514442]; TOP3B (BioGRID) [PMID 34709727]; TRAF3IP3 (IntAct/BioGRID) [PMID 32296183]; TRAPPC11 (IntAct/BioGRID) [PMID 26496610]; TRIM27 (IntAct/BioGRID) [PMID 26496610]; TRIM67 (BioGRID) [PMID 36215168]; TUBA4A (HPRD) [PMID 11942621]; TUBG1 (HPRD) [PMID 11942621]; TXNDC11 (BioGRID) [PMID 21988832]; UBC (IntAct) [PMID 20360068, 26496610]; VAV1 (BioGRID/HPRD) [PMID 10748082]; VMP1 (IntAct/BioGRID) [PMID 30833792]; VRK1 (BioGRID) [PMID 26344197]; WDR5 (BioGRID) [PMID 25666610]; YWHAB (IntAct/BioGRID/HPRD) [PMID 15324660, 17353931, 28514442, 33961781, 35271311].
RACGAP1 interacts with YWHAE (BioGRID) [PMID 35271311]; YWHAG (IntAct/BioGRID/HPRD) [PMID 15324660, 17353931, 26496610, 28514442, 33961781, 35271311 and 1 more]; YWHAH (IntAct/BioGRID) [PMID 28514442, 33961781, 35271311, 36931259]; YWHAQ (IntAct/BioGRID) [PMID 28514442, 33961781, 35271311]; YWHAZ (BioGRID) [PMID 35271311]; ZNF330 (BioGRID) [PMID 34079125]; ZNF585A (BioGRID) [PMID 26496610]; ZRANB1 (BioGRID) [PMID 35944360]; ZYX (BioGRID) [PMID 32203420].
RACGAP1 is in a complex with BMI1 (CORUM) [PMID 15009096]; CBX3 (CORUM) [PMID 15009096]; CBX8 (CORUM) [PMID 15009096]; CENPA (CORUM) [PMID 15009096]; CENPB (CORUM) [PMID 15009096]; CENPC (CORUM) [PMID 15009096]; CENPH (CORUM) [PMID 15009096]; CENPI (CORUM) [PMID 15009096]; CENPK (CORUM) [PMID 15009096]; CENPL (CORUM) [PMID 15009096]; CENPM (CORUM) [PMID 15009096]; CENPO (CORUM) [PMID 15009096]; CENPU (CORUM) [PMID 15009096]; COBLL1 (CORUM) [PMID 15009096]; CUL4A (CORUM) [PMID 15009096]; DDB1 (CORUM) [PMID 15009096]; DHX38 (CORUM) [PMID 15009096]; ECT2 (CORUM) [PMID 16236794]; FBL (CORUM) [PMID 15009096]; HSPA5 (CORUM) [PMID 15009096]; HSPA8 (CORUM) [PMID 15009096]; KIF23 (CORUM) [PMID 11782313, 15009096, 16236794]; NUP93 (CORUM) [PMID 15009096]; PLPPR3 (CORUM) [PMID 15009096]; RING1 (CORUM) [PMID 15009096].
RACGAP1 is in a complex with RNF2 (CORUM) [PMID 15009096]; RSF1 (CORUM) [PMID 15009096]; SHCBP1 (CORUM) [PMID 15009096]; SMARCA5 (CORUM) [PMID 15009096]; SRRT (CORUM) [PMID 15009096]; SSRP1 (CORUM) [PMID 15009096]; SUPT16H (CORUM) [PMID 15009096]; VIRMA (CORUM) [PMID 15009096]; WDR11 (CORUM) [PMID 15009096]; WTAP (CORUM) [PMID 15009096]; ZC3H13 (CORUM) [PMID 15009096]; ZFP91 (CORUM) [PMID 15009096].